Relations of Homo sapiens PLCD4 in curated interaction databases, through Pathway Commons

PLCD4 interacts with AFF4 (BioGRID) [PMID 33961781]; APP (BioGRID) [PMID 21832049]; ATAD3C (BioGRID) [PMID 33961781]; BRPF1 (BioGRID) [PMID 33961781]; C12orf43 (BioGRID) [PMID 33961781]; CBX2 (BioGRID) [PMID 33961781]; EZH2 (BioGRID) [PMID 27634302]; FBXL19 (BioGRID) [PMID 33961781]; HNRNPLL (BioGRID) [PMID 33961781]; HSPA1A (BioGRID) [PMID 33961781]; HSPA1B (BioGRID) [PMID 33961781]; HSPA7 (BioGRID) [PMID 33961781]; IPO11 (IntAct/BioGRID) [PMID 16189514]; KBTBD6 (BioGRID) [PMID 33961781]; KBTBD7 (BioGRID) [PMID 33961781]; LENG8 (BioGRID) [PMID 33961781]; MEOX1 (IntAct/BioGRID) [PMID 32296183]; MEOX2 (BioGRID) [PMID 32296183]; MLLT1 (BioGRID) [PMID 33961781]; MLLT3 (BioGRID) [PMID 33961781]; NAALAD2 (HPRD) [PMID 16189514]; NAP1L3 (BioGRID) [PMID 33961781]; NOLC1 (BioGRID) [PMID 33961781]; PNMA2 (BioGRID) [PMID 33961781]; PUSL1 (BioGRID) [PMID 33961781].
PLCD4 interacts with SNAPC4 (BioGRID) [PMID 33961781]; SUZ12 (BioGRID) [PMID 27634302]; TCOF1 (BioGRID) [PMID 33961781]; TRIM39 (IntAct/BioGRID/HPRD) [PMID 16189514, 31515488]; USP9X (BioGRID) [PMID 33961781]; UTP25 (BioGRID) [PMID 33961781]; WDR70 (BioGRID) [PMID 33961781]; ZNF687 (BioGRID) [PMID 33961781].